Gene set: regulation of release of sequestered calcium ion into cytosol by sarcoplasmic reticulum
Species: Homo sapiens
Database: Harmonizome dataset GO Biological Process Annotations
Description: Any process that modulates the rate, frequency or extent of release of sequestered calcium ion into cytosol by the sarcoplasmic reticulum, the process in which the release of sequestered calcium ion by sarcoplasmic reticulum into cytosol occurs via calcium release channels. (Gene Ontology, GO_0010880)
Link: http://amigo.geneontology.org/amigo/term/GO:0010880
Set type: biological process
Association: gene-biological process associations from curated gene annotations
Measurement: association by literature curation

Genes (21):
- SLC8A1 (solute carrier family 8 member A1)
- TRDN (triadin)
- HRC (histidine rich calcium binding protein)
- PRKACA (protein kinase cAMP-activated catalytic subunit alpha)
- DHRS7C (dehydrogenase/reductase 7C)
- AKAP6 (A-kinase anchoring protein 6)
- GSTM2 (glutathione S-transferase mu 2)
- ATP1A2 (ATPase Na+/K+ transporting subunit alpha 2)
- GSTO1 (glutathione S-transferase omega 1)
- SRI (sorcin)
- CLIC2 (CLIC family member 2)
- PLN (phospholamban)
- ANK2 (ankyrin 2)
- RYR2 (ryanodine receptor 2)
- FKBP1B (FKBP prolyl isomerase 1B)
- DMD (dystrophin)
- CAMK2D (calcium/calmodulin dependent protein kinase II delta)
- CASQ1 (calsequestrin 1)
- CASQ2 (calsequestrin 2)
- CACNA1C (calcium voltage-gated channel subunit alpha1 C)
- PDE4D (phosphodiesterase 4D)
